integrin alphaL-beta2 complex
Homo sapiens, Gene Ontology annotations

An integrin complex that comprises one alphaL subunit and one beta2 subunit.

Identifier: GO:0034687
Synonyms: alphaL-beta2 integrin complex
Parent terms: is a integrin complex
Aspect: cellular component
Evidence codes: IBA biological aspect of ancestor; IDA direct assay; NAS non-traceable author statement

Genes annotated directly (2):
- ITGAL (integrin subunit alpha L): part of, IDA PMID:19029120; NAS PMID:19693543; IDA PMID:26936951; IBA
- ITGB2 (integrin subunit beta 2): part of, IDA PMID:19029120; NAS PMID:19693543; IDA PMID:26936951
